Ichthyosis Congenita II
Homo sapiens, DisGeNET, all sources

UMLS: C3536797
Class: Disease or Syndrome; Congenital Abnormality

Score 0.3 or more (4):
- TGM1 (transglutaminase 1)
- ALOX12B (arachidonate 12-lipoxygenase, 12R type)
- ABCA12 (ATP binding cassette subfamily A member 12)
- ALOXE3 (arachidonate epidermal lipoxygenase 3)

Score below 0.1, mostly text-mined (3):
CDKN1C, IGF2, H19-ICR
